microRNA set: T cell differentiation
Species: Homo sapiens
Database: miEAA, miRPathDB GO Biological process mature

microRNAs (31):
- hsa-miR-101-3p
- hsa-miR-1181
- hsa-miR-125a-5p
- hsa-miR-125b-5p
- hsa-miR-127-3p
- hsa-miR-130a-3p
- hsa-miR-133a-3p
- hsa-miR-146a-5p
- hsa-miR-148a-3p
- hsa-miR-150-3p
- hsa-miR-152-3p
- hsa-miR-153-3p
- hsa-miR-200a-3p
- hsa-miR-200c-3p
- hsa-miR-205-5p
- hsa-miR-21-5p
- hsa-miR-218-5p
- hsa-miR-22-3p
- hsa-miR-223-3p
- hsa-miR-27a-3p
- hsa-miR-29b-3p
- hsa-miR-3065-5p
- hsa-miR-34a-5p
- hsa-miR-34b-5p
- hsa-miR-34c-5p
- hsa-miR-451a
- hsa-miR-4790-5p
- hsa-miR-503-3p
- hsa-miR-5587-3p
- hsa-miR-595
- hsa-miR-9-5p
